Organism: Canis lupus familiaris
Source: miRDB v6.0
Method: targets predicted by MirTarget, scored from 50 to 100; a score above 80 is most likely real

Predicted targets, score 80 to 90 (38):
- CDC50A (cell division cycle 50 P4-ATPase accessory subunit A)
- PARP11 (poly(ADP-ribose) polymerase family member 11)
- LGI1 (leucine rich glioma inactivated 1)
- BRMS1L (BRMS1 like transcriptional repressor)
- SLC25A26 (solute carrier family 25 member 26)
- LOC100856176 (tubulin gamma-2 chain)
- RBM27 (RNA binding motif protein 27)
- ADAMTS5 (ADAM metallopeptidase with thrombospondin type 1 motif 5)
- UFSP1 (UFM1 specific peptidase 1)
- FZD3 (frizzled class receptor 3)
- FNIP1 (folliculin interacting protein 1)
- ATP6V1A (ATPase H+ transporting V1 subunit A)
- ARL6IP1 (ARL6 interacting reticulophagy regulator 1)
- SCN11A (sodium voltage-gated channel alpha subunit 11)
- PPP3R1 (protein phosphatase 3 regulatory subunit B, alpha)
- LRRC4C (leucine rich repeat containing 4C)
- ARHGAP18 (Rho GTPase activating protein 18)
- CTNND1 (catenin delta 1)
- KCNH6 (potassium voltage-gated channel subfamily H member 6)
- CILP (cartilage intermediate layer protein)
- HERC4 (HECT and RLD domain containing E3 ubiquitin protein ligase 4)
- ZZZ3 (zinc finger ZZ-type containing 3)
- RELCH (RAB11 binding and LisH domain, coiled-coil and HEAT repeat containing)
- XPO7 (exportin 7)
- ATAD5 (ATPase family AAA domain containing 5)
- C11H5orf24 (chromosome 11 C5orf24 homolog)
- DDX52 (DExD-box helicase 52)
- TMEM79 (transmembrane protein 79)
- ADGRL2 (adhesion G protein-coupled receptor L2)
- SST (somatostatin)
- EHHADH (enoyl-CoA hydratase and 3-hydroxyacyl CoA dehydrogenase)
- RHOG2 (RHOG family member 2)
- CLIC4 (chloride intracellular channel 4)
- SBSPON (somatomedin B and thrombospondin type 1 domain containing)
- POLDIP2 (DNA polymerase delta interacting protein 2)
- RUFY3 (RUN and FYVE domain containing 3)
- RPS24 (ribosomal protein S24)
- CXADR (CXADR Ig-like cell adhesion molecule)

Predicted targets, score 90 to 100 (19):
ARMC1, CDK8, CLDND1, CRB1, DOCK9, GPC6, IGFBP3, LNP1, MBD1, PLAC8A, PPP4R3B, PTPN9, RFC1, SS18, STAG2, TMEM265, TTPAL, TXLNG, ZIC3

Transcript models since retired from RefSeq, score 80 or more (81):
XM_005631099 XM_014116399 XM_014115605 XM_014106314 XM_014114403 XM_014106305 XM_014106307 XM_014121140 XM_005623121 XM_014106302 XM_014106303 XM_014108782 XM_014112842 XM_005641781 XM_014114395 XM_005639794 XM_005623111 XM_005618622 XM_014112840 XM_014106301 XM_014106312 XM_014110129 XM_014110131 XM_014106891 XM_014115714
XM_014117424 XM_014106309 XM_014115607 XM_005617055 XM_005622942 XM_014114416 XM_003434181 XM_014114393 XM_005631101 XM_531772 XM_005638767 XM_014109501 XM_014114400 XM_014114397 XM_014121148 XM_537343 XM_014114399 XM_005623124 XM_005638044 XM_014114192 XM_005632280 XM_014121147 XM_014114415 XM_014115601 XM_535151
XM_014106315 XM_014106308 XM_014114402 XM_005623110 XM_014109030 XM_014114394 XM_014112839 XM_531833 XM_014118244 XM_014117553 XM_014114407 XM_005642403 XM_014109500 XM_014114405 XM_014106311 XM_014112841 XM_014114401 XM_014114406 XM_014106310 XM_014115492 XM_014121149 XM_014115056 XM_547396 XM_014106306 XM_014114398
XM_005631100 XM_014114396 XM_005636001 XM_005626115 XM_014106304 XM_005622943

microRNA: cfa-miR-197
